# regulation of axon guidance (GO:1902667)

Organism: Danio rerio
Source: FishEnrichr library GO Biological Process GeneRIF Predicted zscore
Set type: genes predicted for the term from their co-expression with genes already linked to it

Genes (63):
- ambra1b (autophagy and beclin 1 regulator 1b)
- asic1a (acid sensing ion channel subunit 1a)
- atp6v1b2b (ATPase H+ transporting V1 subunit B2b)
- atp6v1h (ATPase H+ transporting V1 subunit H)
- bdnf (brain derived neurotrophic factor)
- cdk5r1b (cyclin dependent kinase 5, regulatory subunit 1b (p35))
- cds2 (CDP-diacylglycerol synthase (phosphatidate cytidylyltransferase) 2)
- celf2 (cugbp, Elav-like family member 2)
- chd7 (chromodomain helicase DNA binding protein 7)
- clstn1 (calsyntenin 1)
- ctbp1 (C-terminal binding protein 1)
- dag1 (dystroglycan 1)
- ep300b (EP300 lysine acetyltransferase b)
- fat3a (FAT atypical cadherin 3a)
- flot1a (flotillin 1a)
- gpr151 (G protein-coupled receptor 151)
- hcfc1b (host cell factor C1b)
- hs2st1a (heparan sulfate 2-O-sulfotransferase 1a)
- hsp70.3 (heat shock cognate 70-kd protein, tandem duplicate 3)
- hsp90aa1.2 (heat shock protein 90 alpha family class A member 1, tandem duplicate 2)
- inab (internexin neuronal intermediate filament protein, alpha b)
- irx3b (iroquois homeobox 3b)
- kat6a (lysine acetyltransferase 6A)
- kctd12.1 (potassium channel tetramerization domain containing 12, tandem duplicate 1)
- kif1b (kinesin family member 1B)
- kmt2a (lysine methyltransferase 2A)
- ldb2a (LIM domain binding 2a)
- lhx2b (LIM homeobox 2b)
- lhx9 (LIM homeobox 9)
- lnx1 (ligand of numb-protein X 1)
- mpi (mannose phosphate isomerase)
- msi2b (musashi RNA-binding protein 2b)
- ncam1a (neural cell adhesion molecule 1a)
- ndr2 (nodal-related 2)
- npas4a (neuronal PAS domain protein 4a)
- nptx2a (neuronal pentraxin 2a)
- nr4a3 (nuclear receptor subfamily 4, group A, member 3)
- nsfa (N-ethylmaleimide-sensitive factor a)
- nsmfb (NMDA receptor synaptonuclear signaling and neuronal migration factor b)
- olfm1b (olfactomedin 1b)
- pcdh15a (protocadherin-related 15a)
- plekha7a (pleckstrin homology domain containing A7a)
- plxna3 (plexin A3)
- pou4f2 (POU class 4 homeobox 2)
- prickle2b (prickle homolog 2b)
- scrib (scribble planar cell polarity protein)
- sim1a (SIM bHLH transcription factor 1a)
- six3a (SIX homeobox 3a)
- slc4a1b (solute carrier family 4 member 1b (Diego blood group))
- slit1a (slit homolog 1a (Drosophila))
- slit2 (slit homolog 2 (Drosophila))
- sox17 (SRY-box transcription factor 17)
- sppl3 (signal peptide peptidase 3)
- spred2b (sprouty related EVH1 domain containing 2b)
- tcf7l2 (transcription factor 7 like 2)
- tgfbi (transforming growth factor, beta-induced)
- tjp1a (tight junction protein 1a)
- tll1 (tolloid-like 1)
- zbtb33 (zinc finger and BTB domain containing 33)
- zic1 (zic family member 1 (odd-paired homolog, Drosophila))
- zic2a (zic family member 2 (odd-paired homolog, Drosophila), a)
- zic3 (zic family member 3 heterotaxy 1 (odd-paired homolog, Drosophila))
- znfl1 (zinc finger-like gene 1)
